# NACC2

Organism: Homo sapiens
Source: miEAA, miRTarBase mature

microRNAs (176):
hsa-miR-103a-3p, hsa-miR-106a-5p, hsa-miR-106b-5p, hsa-miR-107, hsa-miR-10a-5p, hsa-miR-1207-5p, hsa-miR-1237-5p, hsa-miR-1249-5p, hsa-miR-1262, hsa-miR-1299, hsa-miR-130a-3p, hsa-miR-130b-3p, hsa-miR-1321, hsa-miR-148b-5p, hsa-miR-17-5p, hsa-miR-1827, hsa-miR-1910-3p, hsa-miR-1913, hsa-miR-19a-3p, hsa-miR-19b-3p, hsa-miR-20a-5p, hsa-miR-20b-5p, hsa-miR-210-5p, hsa-miR-212-5p, hsa-miR-2467-3p,
hsa-miR-26b-5p, hsa-miR-29b-2-5p, hsa-miR-301a-3p, hsa-miR-301b-3p, hsa-miR-30a-5p, hsa-miR-30b-5p, hsa-miR-30c-5p, hsa-miR-30d-5p, hsa-miR-30e-5p, hsa-miR-3126-5p, hsa-miR-3148, hsa-miR-3151-5p, hsa-miR-3153, hsa-miR-3160-5p, hsa-miR-3173-3p, hsa-miR-3179, hsa-miR-3189-3p, hsa-miR-3202, hsa-miR-324-3p, hsa-miR-329-3p, hsa-miR-3609, hsa-miR-362-3p, hsa-miR-3662, hsa-miR-3666, hsa-miR-3919,
hsa-miR-3944-5p, hsa-miR-423-3p, hsa-miR-4257, hsa-miR-4270, hsa-miR-4295, hsa-miR-4436b-3p, hsa-miR-4441, hsa-miR-4447, hsa-miR-4455, hsa-miR-4472, hsa-miR-4476, hsa-miR-4488, hsa-miR-450a-1-3p, hsa-miR-4524b-3p, hsa-miR-4536-3p, hsa-miR-454-3p, hsa-miR-4632-5p, hsa-miR-4636, hsa-miR-4639-5p, hsa-miR-4668-5p, hsa-miR-4697-5p, hsa-miR-4701-3p, hsa-miR-4717-3p, hsa-miR-4739, hsa-miR-4747-5p,
hsa-miR-4749-3p, hsa-miR-4756-5p, hsa-miR-4763-3p, hsa-miR-4779, hsa-miR-4782-5p, hsa-miR-4796-3p, hsa-miR-486-3p, hsa-miR-491-5p, hsa-miR-502-5p, hsa-miR-516b-5p, hsa-miR-517a-3p, hsa-miR-517b-3p, hsa-miR-517c-3p, hsa-miR-518a-5p, hsa-miR-5196-5p, hsa-miR-519a-3p, hsa-miR-519b-3p, hsa-miR-519c-3p, hsa-miR-519d-3p, hsa-miR-526b-3p, hsa-miR-527, hsa-miR-548a-5p, hsa-miR-548ab, hsa-miR-548ad-5p, hsa-miR-548ae-5p,
hsa-miR-548ah-5p, hsa-miR-548ak, hsa-miR-548am-5p, hsa-miR-548ap-5p, hsa-miR-548aq-5p, hsa-miR-548ar-5p, hsa-miR-548as-5p, hsa-miR-548at-5p, hsa-miR-548au-5p, hsa-miR-548av-5p, hsa-miR-548ay-5p, hsa-miR-548b-5p, hsa-miR-548bb-5p, hsa-miR-548c-5p, hsa-miR-548d-5p, hsa-miR-548h-5p, hsa-miR-548i, hsa-miR-548j-5p, hsa-miR-548k, hsa-miR-548l, hsa-miR-548o-5p, hsa-miR-548w, hsa-miR-548y, hsa-miR-552-3p, hsa-miR-5589-3p,
hsa-miR-559, hsa-miR-5706, hsa-miR-603, hsa-miR-6077, hsa-miR-6081, hsa-miR-609, hsa-miR-6165, hsa-miR-643, hsa-miR-6511a-5p, hsa-miR-6515-5p, hsa-miR-658, hsa-miR-6721-5p, hsa-miR-6733-5p, hsa-miR-6735-5p, hsa-miR-6736-5p, hsa-miR-6739-5p, hsa-miR-6741-5p, hsa-miR-6742-5p, hsa-miR-6749-3p, hsa-miR-6754-5p, hsa-miR-6768-5p, hsa-miR-6772-5p, hsa-miR-6796-5p, hsa-miR-6797-5p, hsa-miR-6801-3p,
hsa-miR-6810-3p, hsa-miR-6825-5p, hsa-miR-6846-5p, hsa-miR-6848-5p, hsa-miR-6874-3p, hsa-miR-6875-5p, hsa-miR-6876-5p, hsa-miR-6879-5p, hsa-miR-6880-5p, hsa-miR-6891-5p, hsa-miR-7106-3p, hsa-miR-7106-5p, hsa-miR-766-5p, hsa-miR-7843-5p, hsa-miR-7845-5p, hsa-miR-7846-3p, hsa-miR-7854-3p, hsa-miR-8054, hsa-miR-8064, hsa-miR-8080, hsa-miR-8485, hsa-miR-873-5p, hsa-miR-92a-3p, hsa-miR-92b-3p, hsa-miR-93-5p,
hsa-miR-9500
